# Nfkbia (nuclear factor of kappa light polypeptide gene enhancer in B cells inhibitor, alpha)

Organism: Mus musculus
Source: TFLink, small-scale evidence

Targets (2):
- Ptgs2 (prostaglandin-endoperoxide synthase 2): inferred by curator [TRRUST]; PMID 29087512, 15728492
- Nfkb1 (nuclear factor of kappa light polypeptide gene enhancer in B cells 1, p105): inferred by curator [TRRUST]; PMID 19555200, 11179036, 29087512, 18511071
